Organism: Rattus norvegicus
Source: PathWhiz, Enrichment Map gene sets
Note: members projected from human orthologs

Genes (12):
- Atp1a1 (ATPase Na+/K+ transporting subunit alpha 1)
- Atp1a2 (ATPase Na+/K+ transporting subunit alpha 2)
- Atp1a3 (ATPase Na+/K+ transporting subunit alpha 3)
- Atp1a4 (ATPase Na+/K+ transporting subunit alpha 4)
- Atp1b1 (ATPase Na+/K+ transporting subunit beta 1)
- Atp1b2 (ATPase Na+/K+ transporting subunit beta 2)
- Atp1b3 (ATPase Na+/K+ transporting subunit beta 3)
- Fxyd2 (FXYD domain-containing ion transport regulator 2)
- Gck (glucokinase)
- Slc2a2 (solute carrier family 2 member 2)
- Slc5a1 (solute carrier family 5 member 1)
- Treh (trehalase)

Pathway: Trehalose Degradation
Identifier: PW000169
